Gene set: MP_PULMONARY_ALVEOLAR_PROTEINOSIS
Species: Mus musculus
Database: MSigDB 2026.2.Mm, Mammalian Phenotype Ontology
Description: abnormal intra-alveolar accumulation of an amorphous, largely cell-free, surfactant-like lipoproteinaceous material that is not easily cleared from the lungs
Exact source: MP:0010998

Members (6):
Csf2rb Csf2 Copa Npc1 Npc2 Adgrf5
